nucleotide transmembrane transport
Homo sapiens, Gene Ontology annotations

The directed movement of nucleotide across a membrane.

Identifier: GO:1901679
Synonyms: nucleotide membrane transport
Parent terms: is a nucleotide transport; is a transmembrane transport
Child terms with annotated genes: FAD transmembrane transport (2); NAD transmembrane transport (5); mitochondrial ADP transmembrane transport (5); 5'-adenylyl sulfate transmembrane transport (2); 3'-phospho-5'-adenylyl sulfate transmembrane transport (2); guanine nucleotide transmembrane transport (11); pyrimidine nucleotide import into mitochondrion (2); mitochondrial ATP transmembrane transport (8)
Aspect: biological process
Evidence codes: IDA direct assay

Genes annotated directly (1):
- SLC25A17 (solute carrier family 25 member 17): involved in, IDA PMID:22185573

Further genes annotated to more specific terms (28):
- ABCC11 (ATP binding cassette subfamily C member 11)
- ABCC4 (ATP binding cassette subfamily C member 4 (PEL blood group))
- ABCC5 (ATP binding cassette subfamily C member 5)
- ADCY10 (adenylate cyclase 10)
- LRRC8A (leucine rich repeat containing 8 VRAC subunit A)
- LRRC8B (leucine rich repeat containing 8 VRAC subunit B)
- LRRC8C (leucine rich repeat containing 8 VRAC subunit C)
- LRRC8E (leucine rich repeat containing 8 VRAC subunit E)
- SHOC2 (SHOC2 leucine rich repeat scaffold protein)
- SLC17A9 (solute carrier family 17 member 9)
- SLC19A1 (solute carrier family 19 member 1)
- SLC25A23 (solute carrier family 25 member 23)
- SLC25A24 (solute carrier family 25 member 24)
- SLC25A31 (solute carrier family 25 member 31)
- SLC25A32 (solute carrier family 25 member 32)
- SLC25A33 (solute carrier family 25 member 33)
- SLC25A36 (solute carrier family 25 member 36)
- SLC25A4 (solute carrier family 25 member 4)
- SLC25A41 (solute carrier family 25 member 41)
- SLC25A47 (solute carrier family 25 member 47)
- SLC25A5 (solute carrier family 25 member 5)
- SLC25A51 (solute carrier family 25 member 51)
- SLC25A52 (solute carrier family 25 member 52)
- SLC25A53 (solute carrier family 25 member 53)
- SLC25A6 (solute carrier family 25 member 6)
- SLC35B2 (solute carrier family 35 member B2)
- SLC35B3 (solute carrier family 35 member B3)
- SLC46A2 (solute carrier family 46 member 2)
